Organism: Mus musculus
Source: miEAA, GO Annotations indirect mature

microRNAs (13):
mmu-let-7b-5p, mmu-miR-124-3p, mmu-miR-1941-5p, mmu-miR-3089-5p, mmu-miR-329-3p, mmu-miR-362-3p, mmu-miR-362-5p, mmu-miR-375-3p, mmu-miR-466f-3p, mmu-miR-466q, mmu-miR-467f, mmu-miR-669c-3p, mmu-miR-693-5p

microRNA set: positive regulation of macromolecule biosynthetic process (GO:0010557)
